microRNA set: UCACUGG
Species: Mus musculus
Database: miEAA, miRBase Seed family mature

microRNAs (1):
mmu-miR-653-3p
